# MFAP3L

Organism: Homo sapiens
Source: miEAA, miRTarBase mature

microRNAs (4):
hsa-miR-3133 hsa-miR-4528 hsa-miR-6846-3p hsa-miR-6859-3p
